Organism: Gallus gallus
Source: Gene Ontology annotations
Aspect: biological process
Evidence codes: IBA biological aspect of ancestor; IEA electronic annotation

Genes annotated directly (8):
- NSUN4 (NOP2/Sun RNA methyltransferase family member 4): involved in, IEA
- TFB2M (transcription factor B2, mitochondrial): involved in, IBA; IEA
- DIMT1 (DIM1 dimethyladenosine transferase 1 homolog): involved in, IBA; IEA
- MRM2: involved in, IBA
- ZCCHC4 (zinc finger CCHC-type containing 4): involved in, IEA; IBA
- MRM1: involved in, IEA
- FTSJ3 (FtsJ homolog 3): involved in, IEA; IBA
- TFB1M (transcription factor B1, mitochondrial): involved in, IBA; IEA

Further genes annotated to more specific terms (8):
EMG1 FDXACB1 METTL15 MRM3 NOP2 NSUN5 SPOUT1 WBSCR22

GO term: rRNA methylation
The posttranscriptional addition of methyl groups to specific residues in an rRNA molecule.
Identifier: GO:0031167
Parent terms: is a rRNA modification; is a RNA methylation
Child terms with annotated genes: rRNA 2'-O-methylation (2); rRNA base methylation (7)
